Organism: Xenopus tropicalis
Source: Gene Ontology annotations
Aspect: molecular function
Evidence codes: IEA electronic annotation

Genes annotated directly: enables, IEA (14):
pkn1, pkn2, pkn3, prkca, prkcb, prkcd, prkce, prkcg, prkch, prkci, prkcq, prkcz, prkd1, prkd3

GO term: diacylglycerol-dependent serine/threonine kinase activity
Catalysis of the reaction: ATP + a protein = ADP + a phosphoprotein. This reaction requires diacylglycerol.
Identifier: GO:0004697
Synonyms: diacylglycerol-activated phospholipid-dependent PKC activity; diacylglycerol-activated phospholipid-dependent protein kinase C activity; PKC activity
Parent terms: is a protein serine/threonine kinase activity
Child terms with annotated genes: calcium,diacylglycerol-dependent serine/threonine kinase activity (1); diacylglycerol-dependent, calcium-independent serine/threonine kinase activity (1)
